Organism: Mus musculus
Source: Mouse Genome Informatics, Mammalian Phenotype annotations of single-gene genotypes

Genes whose perturbation gives this phenotype (1):
- Maf1 (MAF1 homolog, negative regulator of RNA polymerase III): Maf1<tm1.1Lnh>/Maf1<tm1.1Lnh> PMID:25934505

Phenotype: increased hormone-sensitive lipase activity
greater ability to catalyze the reactions: diacylglycerol + H2O = monoacylglycerol + a carboxylate; triacylglycerol + H2O = diacylglycerol + a carboxylate; and monoacylglycerol + H2O = glycerol + a carboxylate
Identifier: MP:0011590
Synonyms: increased diacylglycerol acylhydrolase activity; increased HSL
Parent terms: is a abnormal hormone-sensitive lipase activity
